Disease: erythrokeratodermia variabilis et progressiva 6
Species: Xenopus tropicalis
Database: Alliance of Genome Resources disease annotations
Description: An erythrokeratodermia variabilis that is characterized by erythematous hyperkeratotic plaques that develop within the first year of life, beginning on distal extremities and progressing to involve the face, wrists, and ankles, with sparing of volar surfaces and that has material basis in heterozygous mutation in the TRPM4 gene on chromosome 19q13.
Identifier: DOID:0080766
Synonyms: EKVP6
Parent terms: is a erythrokeratodermia variabilis; is a autosomal dominant disease
Evidence codes: IEA electronic annotation

Associated genes (1):
- trpm4 (transient receptor potential cation channel, subfamily M, member 4): implicated via orthology, IEA based on TRPM4 (Hsa)
